Disease: cold-induced sweating syndrome 2
Species: Xenopus laevis
Database: Alliance of Genome Resources disease annotations
Description: A cold-induced sweating syndrome that has material basis in compound heterozygous mutation in the CLCF1 gene on chromosome 11q13.
Identifier: DOID:0080330
Synonyms: CISS2; Crisponi/cold-induced sweating syndrome 2
Parent terms: is a cold-induced sweating syndrome
Evidence codes: IEA electronic annotation

Associated genes (2):
- clcf1.S (cardiotrophin like cytokine factor 1 S homeolog): implicated via orthology, IEA based on CLCF1 (Hsa)
- clcf1.L (cardiotrophin- ike cytokine factor 1 L homeolog): implicated via orthology, IEA based on CLCF1 (Hsa)
